Curated Gene Ontology annotations of one organism
Evidence codes: ISS sequence or structural similarity

mitochondrial inner membrane (cellular component, GO:0005743)
- Chro.10049 (Ubiquinone biosynthesis protein COQ4 homolog, mitochondrial): located in, ISS

4-hydroxy-3-methoxy-5-polyprenylbenzoate decarboxylase activity (molecular function, GO:0120539)
- Chro.10049: enables, ISS

calcium-dependent ATPase activity (molecular function, GO:0030899)
- GY17_00000160 (Apyrase): enables, ISS

nucleoside diphosphate phosphatase activity (molecular function, GO:0017110)
- GY17_00000160: enables, ISS

Organism: Cryptosporidium hominis
